# positive regulation of transcription by RNA polymerase III

Organism: Mus musculus
Source: Gene Ontology annotations
Aspect: biological process
Evidence codes: IBA biological aspect of ancestor; IEA electronic annotation; IMP mutant phenotype; ISO sequence orthology; ISS sequence or structural similarity

Any process that activates or increases the frequency, rate or extent of transcription mediated by RNA polymerase III.

Genes annotated directly (7):
- Bdp1 (B double prime 1, subunit of RNA polymerase III transcription initiation factor IIIB): involved in, IBA; IEA; ISO
- Chd8 (chromodomain helicase DNA binding protein 8): involved in, ISS; IEA; ISO
- Ell (elongation factor RNA polymerase II): involved in, ISS; IEA; ISO
- Foxa2 (forkhead box A2): involved in, IMP PMID:15737987
- Ice2 (interactor of little elongation complex ELL subunit 2): involved in, ISS; IBA; IEA; ISO
- Inhba (inhibin beta-A): involved in, IEA
- Zc3h8 (zinc finger CCCH type containing 8): involved in, ISS; IEA; ISO

Genes annotated directly: involved in, IEA; ISO (10):
Ar, Baz1b, Ddx21, Dek, Ercc6, Ice1, Mtor, Mybbp1a, Smarca5, Tbp

Genes annotated directly: involved in, ISO (5):
Sf3b1, Brf2, Brf1, Myo1c, Rptor

Identifier: GO:0045945
Synonyms: positive regulation of transcription from Pol III promoter; positive regulation of transcription from RNA polymerase III promoter; up regulation of transcription from RNA polymerase III promoter; up-regulation of transcription from RNA polymerase III promoter; upregulation of transcription from RNA polymerase III promoter
Parent terms: is a regulation of transcription by RNA polymerase III; is a positive regulation of DNA-templated transcription
Regulates: positively regulates transcription by RNA polymerase III
